abnormal vestibular saccule duct morphology
Mus musculus, Mouse Genome Informatics, Mammalian Phenotype annotations of single-gene genotypes

any structural anomaly of the saccular portion of the utriculosaccular duct that normally extends from the sacculus to the endolymphatic duct

Identifier: MP:0009259
Synonyms: abnormal saccular duct; abnormal saccule duct morphology
Parent terms: is a abnormal vestibular saccule morphology

Genes whose perturbation gives this phenotype (1):
- Mctp1 (multiple C2 domains, transmembrane 1): Mctp1<dwnd>/Mctp1<dwnd> PMID:30217595
